# CUUCUCU

Organism: Homo sapiens
Source: miEAA, miRBase Seed family mature

microRNAs (1):
- hsa-miR-942-5p
